# bile acid and bile salt transport

Organism: Sus scrofa
Source: Gene Ontology annotations
Aspect: biological process
Evidence codes: IBA biological aspect of ancestor; IEA electronic annotation

The directed movement of bile acid and bile salts into, out of or within a cell, or between cells, by means of some agent such as a transporter or pore.

Genes annotated directly (5):
- ABCD3 (ATP binding cassette subfamily D member 3): involved in, IEA
- SLC51B (SLC51 subunit beta): involved in, IEA; IBA
- ABCC11 (ATP binding cassette subfamily C member 11): involved in, IBA; IEA
- ABCC2 (ATP binding cassette subfamily C member 2): involved in, IEA
- SLC51A (solute carrier family 51 member A): involved in, IBA; IEA

Genes annotated directly: involved in, IBA (6):
- SLC10A1 (solute carrier family 10 member 1)
- SLC10A2 (solute carrier family 10 member 2)
- SLC10A3 (solute carrier family 10 member 3)
- SLC10A4 (solute carrier family 10 member 4)
- SLC10A6 (solute carrier family 10 member 6)
- SLCO1C1 (solute carrier organic anion transporter family member 1C1)

Further genes annotated to more specific terms (1):
- ABCB11 (ATP binding cassette subfamily B member 11)

Identifier: GO:0015721
Parent terms: is a lipid transport; is a monocarboxylic acid transport; is a organic hydroxy compound transport
Child terms with annotated genes: canalicular bile acid transport (1)
